Gene set: Aripiprazole CTD 00003220
Species: Homo sapiens
Database: Enrichr library DSigDB
Set type: genes related to a drug: targets, kinase assay hits, perturbation signatures and literature links
Resource: http://tanlab.ucdenver.edu/DSigDB/DSigDBv1.0/

Genes (22):
- APAF1 (apoptotic peptidase activating factor 1)
- CES1 (carboxylesterase 1)
- DRD1 (dopamine receptor D1)
- DRD2 (dopamine receptor D2)
- DRD3 (dopamine receptor D3)
- GNA15 (G protein subunit alpha 15)
- HTR1A (5-hydroxytryptamine receptor 1A)
- HTR1B (5-hydroxytryptamine receptor 1B)
- HTR1D (5-hydroxytryptamine receptor 1D)
- HTR2A (5-hydroxytryptamine receptor 2A)
- HTR2C (5-hydroxytryptamine receptor 2C)
- KCNH2 (potassium voltage-gated channel subfamily H member 2)
- MAP3K3 (mitogen-activated protein kinase kinase kinase 3)
- MAP4K2 (mitogen-activated protein kinase kinase kinase kinase 2)
- MDM2 (MDM2 proto-oncogene)
- MDM4 (MDM4 regulator of p53)
- PLA2G7 (phospholipase A2 group VII)
- PRL (prolactin)
- RGS4 (regulator of G protein signaling 4)
- SLC6A4 (solute carrier family 6 member 4)
- TAAR1 (trace amine associated receptor 1)
- TDP1 (tyrosyl-DNA phosphodiesterase 1)
